Gene list: MITOCHONDRIAL DNA DEPLETION SYNDROME
Species: Homo sapiens
Database: Enrichr library ClinVar 2025
Set type: genes associated with a disease
Resource: https://www.ncbi.nlm.nih.gov/clinvar/

Genes (14):
TK2, POLGARF, SUCLA2, FBXL4, SUCLG1, SLC25A21, MGME1, MPV17, SCO2, SLC25A10, DGUOK, NCAPH2, TWNK, RRM2B
